ZNF708 (zinc finger protein 708)
Homo sapiens, ChEA3 tissue library, breast

Content: genes co-expressed with the factor in samples of this tissue

Co-expressed genes (300):
SCAI, TYW5, MTO1, THAP6, TMEM116, DPY19L3, DGKH, VPS13B, ZNF430, CTD-2245F17.3, ZNF253, ZNF383, ZNF891, LRIG2, ZNF100, ZNF619, RP11-849H4.2, ZNF674, ZNF714, XPNPEP3, ZNF562, PAPOLG, AGO3, MDM4, N4BP2L2,
INTS6, ZNF765, ABHD18, ZNF283, ZBTB37, RP11-307A17.2, MBD5, ATP6V0A2, SMAD2, ZFP30, PHC3, CA5B, ZNF397, ZFP14, ZNF85, ZNF250, MAPKAPK5, ZNF254, RPS6KA5, RP11-252A24.2, SLC35E3, ATF7IP2, SLC15A2, ZNF442, GABPB2,
UBN2, ZNF789, BMPR1A, ZNF681, CCDC125, IZUMO1, TOR1AIP2, AC136289.1, DTWD2, ZNF483, CCSER1, RP11-111M22.2, ZNF280D, THADA, RNF115, PTPN4, GPR82, ZNF726, MGA, ABRAXAS1, MMS22L, ZNF850, SLC25A34, ZNF549, ATAD2B,
CCDC38, ZNF506, RANBP17, ZNF124, ZNF492, MCM9, XRN1, ANKRD44, ZNF713, GTF2IP7, HELB, GTPBP10, HINFP, ZNF675, ZNF793, SLC35A3, OLA1P3, MEIOC, ZBTB25, AP4S1, ZNF429, ZNF766, SHPRH, TCEANC2, HYKK,
PCDHGA8, ASPA, ZNF264, CSPG4P12, MSANTD1, SLC25A16, ZNF791, FGF13, RP1-296G17.3, CA5A, ZNF329, DMAC2L, DLEU1, PAAF1, ALG11, AKAP5, AC016712.1, ZNF519, ZNF724, IPO5P1, USP8, FAM47E, LRRC57, RP11-453N18.1, RP11-308D16.2,
SMIM8, ZNF154, FTO, POLR1HASP, ZNF570, MCF2L2, ZRANB3, ZNF566, SMG1, RP11-58E21.1, ZNF669, MORN3, C2orf92, DCDC1, SPRYD4, C5AR2, ZNF440, ZNF564, UQCRHL, ATP1A4, RAB33B, SSTR2, PUS7L, METTL6, GVQW1,
GK5, ZNF43, ZNF396, ZNF321P, PIAS2, ZNF876P, TPM3P9, ZNF268, ADCY2, MORC4, ZNF8, METTL2B, TMEM67, CYB5R5, FRK, SNX29P2, ATXN3, PSMD10P2, NPAP1, CYB5R4, BNIP3P28, KLK2, AFG2A, PEX13, ZKSCAN1,
CIBAR1P2, KLRD1, CFLAR, PPIP5K2, ZNF345, P2RX4, CRPPA, GTF2IRD2, RP11-33B1.1, HAP1, IRAK1BP1, IFT38, TMEM192, ZNF543, DNAI4, INO80D, NMNAT1, C2CD3, LHFPL5, SEC14L6, WDPCP, PUS10, CYP20A1, TIGD1, DNAL1,
SLC16A10, LRRC19, MPV17L, ZNF716, CATSPERB, ZNF567, LINC02210, EYA3, FOXL2NB, SAG, ZNF225, KIAA0825, ARSG, ZNF91, HSPE1P10, ZBTB8B, ABHD1, TPTE2P2, RNF125, ZNF28, DACT3, SLC71A3P, SAR1B, UNC80, ZNF419,
ZNF347, NOL9, ACOT11, SETDB2, CHST12, FAM221A, IRGQ, C2orf81, DHODH, KRABD5, PATE4, PRR23C, LYRM7, AL354828.1, REV3L, CTD-2192J16.17, ZNF772, ACBD7, ACTR3C, SLC24A4, RP11-169L17.3, NPFFR1, TOGARAM2, CNKSR3, ASB18,
CYSLTR1, ASB3, DNAJC24, RP11-226E21.4, TOGARAM1, ZNF556, ALMS1, AP006285.1, AP006285.2, ZNF829, KANSL1L, WHAMM, ZNF737, AC092881.1, BIRC6, BLOC1S6, RPS16P5, HLA-DQA1, CCNB3P1, FAM227A, ZNF490, GDAP2, MRLN, NLRP12, CCDC162P,
KATNAL2, TVP23C, LRCH3, NOPCHAP1, GALR1, DDHD1, RAB21, HSD17B2, PCDHGA6, RP11-809N15.3, ATM, SIGLEC8, RIPPLY3, ZNF554, PKNOX1, ZNF484, ART4, NANOG, MDS2, WDR31, LCLAT1, USF3, YIPF4, AICDA, C6orf163
